Organism: Sus scrofa
Source: Gene Ontology annotations
Aspect: biological process
Evidence codes: IEA electronic annotation

Genes annotated directly (1):
- CD74 (CD74 molecule): involved in, IEA

Further genes annotated to more specific terms (13):
P2RX7, ALOX5AP, CLYBL, P2RX3, STEAP4, MIF, CDADC1, SLC1A5, SIGMAR1, MBL1, PXDN, MLKL, PNPT1

GO term: protein trimerization
The formation of a protein trimer, a macromolecular structure consisting of three noncovalently associated identical or nonidentical subunits.
Identifier: GO:0070206
Synonyms: protein trimer assembly; protein trimer biosynthesis; protein trimer biosynthetic process; protein trimer formation
Parent terms: is a protein complex oligomerization
Child terms with annotated genes: protein homotrimerization (13)
